Impaired BRCA2 binding to PALB2
Homo sapiens, Harmonizome dataset Reactome Pathways 2024

Link: https://reactome.org/PathwayBrowser/#/R-HSA-9709603
Set type: pathway
Association: protein-pathway associations from curated pathways
Measurement: association by literature curation

Genes (24):
- RAD51D (RAD51 paralog D)
- MRE11 (MRE11 double strand break repair nuclease)
- BLM (BLM RecQ like helicase)
- RBBP8 (RB binding protein 8, endonuclease)
- DNA2 (DNA replication helicase/nuclease 2)
- RAD51AP1 (RAD51 associated protein 1)
- XRCC2 (X-ray repair cross complementing 2)
- RAD51C (RAD51 paralog C)
- RAD50 (RAD50 double strand break repair protein)
- TOP3A (DNA topoisomerase III alpha)
- BARD1 (BRCA1 associated RING domain 1)
- RMI1 (RecQ mediated genome instability 1)
- RMI2 (RecQ mediated genome instability 2)
- BRIP1 (BRCA1 interacting DNA helicase 1)
- RAD51B (RAD51 paralog B)
- KAT5 (lysine acetyltransferase 5)
- WRN (WRN RecQ like helicase)
- NBN (nibrin)
- PALB2 (partner and localizer of BRCA2)
- BRCA1 (BRCA1 DNA repair associated)
- EXO1 (exonuclease 1)
- BRCA2 (BRCA2 DNA repair associated)
- ATM (ATM serine/threonine kinase)
- RAD51 (RAD51 recombinase)
